Organism: Homo sapiens
Source: Harmonizome dataset dbGAP Gene-Trait Associations
Set type: trait
Association: gene-trait associations curated from genetic association studies
Measurement: genetic association by data aggregation from genome-wide association and other genetic association studies

Genes (11):
- CTNNA3 (catenin alpha 3)
- JPH1 (junctophilin 1)
- TMEM196 (transmembrane protein 196)
- ADAM23 (ADAM metallopeptidase domain 23)
- ZCCHC2 (zinc finger CCHC-type containing 2)
- MAGI2 (membrane associated guanylate kinase, WW and PDZ domain containing 2)
- MAP2K5 (mitogen-activated protein kinase kinase 5)
- C10orf55 (chromosome 10 putative open reading frame 55)
- PCSK5 (proprotein convertase subtilisin/kexin type 5)
- FAT3 (FAT atypical cadherin 3)
- TXNDC15 (thioredoxin domain containing 15)

Gene set: Dehydroepiandrosterone
An androstanoid that is androst-5-ene substituted by an beta-hydroxy group at position 3 and an oxo group at position 17. It is a naturally occurring steroid hormone produced by the adrenal glands. (Chemical Entities of Biological Interest Ontology, CHEBI_28689)
